Organism: Drosophila melanogaster
Source: Alliance of Genome Resources disease annotations
Evidence codes: IEA electronic annotation

Associated genes (2):
- zfh1 (Zn finger homeodomain 1): implicated via orthology, IEA based on Zeb2 (Mmu)
- Cont (Contactin): implicated via orthology, IEA based on Cntn2 (Mmu)

Disease: T-cell adult acute lymphocytic leukemia
An adult acute lymphocytic leukemia occurring in adults and that has material basis in T cells.
Identifier: DOID:5602
Synonyms: acute adult T-cell leukemia-lymphoma; adult precursor T lymphoblastic leukemia
Parent terms: is a T-cell acute lymphoblastic leukemia; is a adult acute lymphocytic leukemia
